Organism: Homo sapiens
Source: Human Phenotype Ontology gene annotations

Genes with this phenotype in their diseases (2):
- ALMS1 (ALMS1 centrosome and basal body associated protein): Alström syndrome (ORPHA:64, occasional)
- FARS2 (phenylalanyl-tRNA synthetase 2, mitochondrial): Autosomal recessive spastic paraplegia type 77 (ORPHA:466722, occasional)

Phenotype: Detrusor sphincter dyssynergia
A urodynamic anomaly characterized by bladder outlet obstruction from detrusor muscle contraction with concomitant involuntary urethral sphincter activation.
Identifier: HP:0025488
Parent terms: is a Functional abnormality of the bladder
